# zinc ion import into organelle

Organism: Bos taurus
Source: Gene Ontology annotations
Aspect: biological process
Evidence codes: IEA electronic annotation

The directed import of zinc(2+) from the cytosol, across an organelle membrane, into the organelle.

Genes annotated directly: involved in, IEA (5):
SLC30A1 SLC30A10 SLC30A2 SLC30A5 SLC30A8

Further genes annotated to more specific terms (4):
SLC30A3, SLC30A4, SLC30A6, SLC30A7

Identifier: GO:0062111
Parent terms: is a zinc ion transmembrane transport
Child terms with annotated genes: zinc ion import into synaptic vesicle (1); zinc ion import into lysosome (3); zinc ion import into mitochondrion (1); zinc ion import into Golgi lumen (3)
